# stress-induced homeostatically regulated protein degradation pathway

Organism: Arabidopsis thaliana
Source: Gene Ontology annotations
Aspect: biological process
Evidence codes: IBA biological aspect of ancestor

A stress-inducible protein catabolic pathway that promotes protein quality control by accelerating the degradation of misfolded ER membrane and cytosolic proteins, as well as native proteins. The pathway starts with the activation, by stress, of the Nma111p/Ynm3p serine protease, which cleaves the stress-induced hydrophilin Roq1p, resulting in the generation of a Roq1p cleavage product that selectively interacts with Ubr1p, an E3 ubiquitin ligase. Interaction with the Ubr1p type-1 substrate binding site reprograms the substrate specificity of this ubiquitin ligase resulting in the selective proteasome-mediated degradation of misfolded and native proteins. The pathway ends with degradation of the protein by the cytoplasmic proteasome. Currently, NMA111, ROQ1, UBR1, RAD6, and CDC48 are considered to be involved in this quality control pathway.

Genes annotated directly (1):
- DEG7 (DegP protease 7): involved in, IBA

Identifier: GO:0120174
Parent terms: is a cellular response to stress; is a response to chemical; is a proteasome-mediated ubiquitin-dependent protein catabolic process
